# leptin-mediated signaling pathway

Organism: Gallus gallus
Source: Gene Ontology annotations
Aspect: biological process
Evidence codes: IBA biological aspect of ancestor; IEA electronic annotation

The series of molecular signals initiated by leptin binding to its receptor on the surface of a cell, and ending with the regulation of a downstream cellular process, e.g. transcription. Leptin is a hormone manufactured primarily in the adipocytes of white adipose tissue, and the level of circulating leptin is directly proportional to the total amount of fat in the body.

Genes annotated directly (4):
- UGCG (UDP-glucose ceramide glucosyltransferase): involved in, IEA
- STAT3 (signal transducer and activator of transcription 3): involved in, IBA; IEA
- LEPR (leptin receptor): involved in, IEA
- SIRT1 (sirtuin 1): involved in, IEA

Further genes annotated to more specific terms (3):
MKKS BBS4 LEP

Identifier: GO:0033210
Synonyms: leptin-mediated signalling pathway
Parent terms: is a cytokine-mediated signaling pathway; part of cellular response to leptin stimulus
Child terms with annotated genes: negative regulation of appetite by leptin-mediated signaling pathway (3)
